Organism: Drosophila melanogaster
Source: Gene Ontology annotations
Aspect: biological process
Evidence codes: IEP expression pattern; IMP mutant phenotype

Genes annotated directly (10):
- CG8745 (uncharacterized protein): involved in, IEP PMID:17237783
- Elal (Elastin-like): involved in, IEP PMID:17237783
- esg (escargot): involved in, IMP PMID:26222315
- mir-310 (mir-310 stem loop): involved in, IMP PMID:26222315
- mir-311 (mir-311 stem loop): involved in, IMP PMID:26222315
- mir-312 (mir-312 stem loop): involved in, IMP PMID:26222315
- mir-313 (mir-313 stem loop): involved in, IMP PMID:26222315
- phu (phurba tashi): involved in, IEP PMID:17237783
- Tao (Tao): involved in, IMP PMID:21248138
- Ugt35B1 (UDP-glycosyltransferase family 35 member B1): involved in, IMP PMID:41344624

Further genes annotated to more specific terms (1):
moody

GO term: response to nicotine
Any process that results in a change in state or activity of a cell or an organism (in terms of movement, secretion, enzyme production, gene expression, etc.) as a result of a nicotine stimulus.
Identifier: GO:0035094
Parent terms: is a response to chemical
Child terms with annotated genes: behavioral response to nicotine (1)
